Set: MP:0009146 abnormal pancreatic acinar cell morphology
Species: Mus musculus
Database: Enrichr library MGI Mammalian Phenotype 2017
Set type: genes associated with a phenotype

Genes (18):
Atf4 Bhlha15 Braf Eif2ak3 Gcgr Gnptab Ift88 Invs Isl1 Man2b1 Men1 Neurog3 Pdx1 Pzp2 Serpinf1 Slc40a1 Spink1 Vamp8
